Organism: Caenorhabditis elegans
Source: WormBase phenotype annotations

Genes whose perturbation gives this phenotype (8):
- nhr-23 (Nuclear hormone receptor family member nhr-23): (RNAi) WBPaper00003081
- eif-2beta (Eukaryotic translation initiation factor 2 subunit 2): (allele) WBPaper00035977
- eif-1 (SUI1 domain-containing protein): (allele) WBPaper00037125
- cdk-12 (Cyclin-dependent kinase 12): (RNAi) WBPaper00003554
- zyg-7: (allele) WB:WBVar00000364
- ekl-4 (DNA methyltransferase 1-associated protein 1): (allele) WB:WBVar00250681
- sec-5 (Exocyst complex component 2): (allele) WBPaper00027057
- pir-1 (RNA/RNP complex-1-interacting phosphatase homolog): (allele) WBPaper00027057

Phenotype: L4 arrest
The developmental program of the animals does not continue past the fourth larval stage (L4).
Identifier: WBPhenotype:0000084
Parent terms: is a late larval arrest; is a L4 larval development variant
